# PMC7952751 F3

Organism: Homo sapiens
Source: Enrichr library PFOCR Pathways 2023
Set type: genes read from a pathway figure of a published paper
Resource: https://pfocr.wikipathways.org/

Genes (16):
ESD, ESD-PS, IRF3, IRF7, IRF9, MAVS, MX1, SEC62, STAT2, STAT3, TANK, TBK1, TLR7, TRAF3, TRAF6, TYK2

Study: PMC7952751
